Organism: Homo sapiens
Source: Harmonizome dataset CORUM Protein Complexes
Set type: protein complex
Association: protein-protein complex associations from curated complexes
Measurement: association by literature curation

Genes (8):
MED1, MED14, BRD4, MED24, MED12, CCNT1, CDK9, MED17

Gene list: BRD4 complex
Link: http://mips.helmholtz-muenchen.de/genre/proj/corum/complexdetails.html?id=2600
